Organism: Caenorhabditis elegans
Source: WormBase anatomy annotations

Genes expressed here (4):
- elt-6 (Transcription factor elt-6): WBPaper00004833
- egl-18 (Putative transcription factor egl-18): WBPaper00004833
- hcp-3 (Histone H3-like centromeric protein hcp-3): uncertain, WBPaper00005281
- nhr-2 (Nuclear hormone receptor family member nhr-2): uncertain, WBPaper00002779

Genes expressed here: WBPaper00040986 (7):
nhr-171, R144.3, rbm-26, ceh-41, ceh-21, lin-26, unc-130

Genes expressed here: enriched, WBPaper00061340 (300):
dhs-21, mab-21, F31C3.6, F32H2.6, ven-1, elt-3, dbd-2, vgln-1, M03A1.8, R148.5, C17C3.1, C55A6.6, txdc-12.1, F55C9.3, C01H6.8, F46F11.7, phlp-2, gpdh-2, sru-20, Y102A11A.5, qdpr-1, gtnt-2, hum-4, srlf-31, lfe-2,
F26E4.3, hgo-1, cki-2, fkb-3, clec-196, gtnt-29, faxc-1, K11H12.7, gst-12, T25B9.1, aagr-4, R12C12.5, Y57G11C.31, cuti-1, dhs-27, Y41G9A.5, T01D1.8, ctg-1, Y45F10B.59, cyp-13B1, acdh-12, F11E6.9, C48E7.1, F41C3.2, kynu-1,
acs-5, ceeh-1, vab-19, C47E12.13, Y41D4B.6, tdo-2, nhr-97, prx-3, ret-1, spin-1, prx-2, gmap-1, W04H10.6, dsl-6, cysl-2, hacl-1, pod-2, ifa-3, prx-12, fasn-1, cyp-13A10, col-76, maoc-1, gpdh-1, sym-1,
nhr-145, cpt-4, Y110A2AL.4, pmp-2, mlt-8, nhr-34, gtnt-51, F48D6.4, fln-2, acn-1, D1014.2, C06C3.4, ctsa-3.2, ins-33, T19C4.1, lam-3, nhr-163, mcu-1, ttr-20, nab-1, prx-6, nhx-1, lact-5, cht-1, Y45F10A.7,
gly-6, lrp-1, ced-1, dhs-28, F27D9.7, T28C6.8, cbl-1, ptr-25, F37C4.4, ugt-25, let-4, dnj-20, gst-20, C29E4.15, nhr-221, prx-5, erp-44.2, nnt-1, him-8, acbp-3, R05D3.9, aldo-2, C07A4.2, acox-1.1, pcbd-1,
rml-3, Y23H5B.8, F38B7.2, acsd-1, T14B4.5, mlt-11, cpn-2, cpg-24, ras-2, igdb-3, ZK669.2, ham-2, K02E10.4, best-14, T09F5.1, clec-1, C39B10.7, F40H3.3, Y51H4A.24, ZK402.3, zig-3, F55C9.5, F53B3.5, gst-42, bus-18,
tbx-11, C31C9.7, acdh-11, F48F7.3, fkb-7, dct-6, C44C1.1, F58H10.1, E04F6.6, pah-1, pdi-2, fbxa-46, dpy-17, idpp-16, tag-10, Y38H8A.1, Y41G9A.10, aass-1, F57B9.1, nhr-62, cpg-20, hxk-1, str-31, ctl-2, cal-5,
C26B9.3, T20B3.1, ptr-1, clec-78, T05E12.8, F53F1.2, F17C8.9, nhr-94, nlp-31, dpy-7, F44E2.4, unc-52, B0205.4, pmpl-1, cpg-8, mecr-2, ech-8, ifb-1, cyp-13B2, alh-10, fig-1, inx-12, R05H11.2, sqt-3, nhr-22,
aco-1, B0365.9, hsp-25, K07B1.4, nsy-4, hch-1, col-158, let-653, bus-6, ugt-58, prx-13, col-121, vab-3, K10D3.6, mca-2, nhr-263, tep-1, dpy-3, H41C03.1, lact-8, C26F1.1, dsl-3, sra-34, lpr-7, F46H5.7,
T19B10.5, ugt-60, F58B6.1, nhr-152, prx-14, hadb-1, noah-2, nhx-3, grsp-3, dao-3, idh-1, W09D6.5, cyn-6, ins-34, F40A3.2, F46E10.2, rml-5, VC5.2, T24C12.3, glam-3, ptr-23, inx-13, B0361.9, asns-2, cyp-29A2,
K09G1.1, Y106G6D.8, txdc-12.2, B0393.5, zip-12, daf-22, rml-4, D1005.2, H40L08.2, dpy-2, F15B9.8, fbn-1, cest-33, sma-1, let-805, inx-5, cyp-34A1, Y58A7A.2, pals-1, acox-1.2, K03B8.8, best-8, drd-1, noah-1, dpy-11,
tag-273, dpy-10, nac-1, mup-4, C09F9.2, lips-10, chw-1, dhhc-4, pax-3, pgm-2, cutl-2, cest-24, Y73C8B.3, C05C8.7, dpy-14, F46G11.6, sdz-8, Y54E5A.8, dhs-4, wrt-10, mfsc-1, Y55B1BL.1, K08H2.7, pmt-2, npr-42

Structure: ABarpaappa
embryonic cell
Identifier: WBbt:0005939
Parent terms: is a embryonic cell
